# ESRRA (estrogen related receptor alpha)

Organism: Homo sapiens
Source: ChEA3 tissue library, ovary
Content: genes co-expressed with the factor in samples of this tissue

Co-expressed genes (300):
PLOD3 VPS51 GALK1 SLC25A10 GRK2 SDF4 BLVRB PC ANAPC2 ARRDC1 RGS19 CORO1B NDUFV1 JOSD2 ST6GALNAC4 IMPDH1 GRK6 SELENOO SPATA2L ADRM1 IRF3 TRABD B3GAT3 MRPS34 MACROD1
ATP5F1D OGFR OGDH DCXR CCM2 SPNS1 DDX49 CORO7 CCS DVL1 MRPL41 UNC93B1 NPEPL1 RXRA SREBF1 POR ABHD17A MAP2K2 RPS6KA4 BORCS8-MEF2B ARL6IP4 LRFN4 SYT12 CSK ARHGAP45
FKBP8 RNH1 IRAK1 FURIN TUT1 LMF2 MPND GET4 RNPEPL1 SIPA1 SLC43A2 IL17RC TYSND1 GNB2 SCAMP4 GPS1 APRT KIAA2013 MIGA2 MCRIP2 RABL6 NHERF1 RHBDD3 TST STARD10
TKFC SCYL1 TMEM238 PNPLA2 SLC67A1 NPDC1 SNRNP70 METTL26 CARD19 SART1 RP4-583P15.15 SHISA5 LRWD1 CLPTM1 TEDC1 RAB24 TRAPPC14 GMPPB EGFL7 PTGES2 DPP7 RNF126 PANX2 DYNC2I2 LMAN2
ACAP3 HPCAL1 COPE ARFGAP1 POLD4 RMND5B COMT PRR7 FBXW5 ECI1 TP53I13 METRN HDAC10 PNPLA6 R3HDM4 GPAA1 DGKZ PRICKLE3 VAC14 BCAR1 ENDOG PEX16 TAF10 NBEAL2 INAFM1
MINK1 RNF208 SDF2L1 ASMTL FBXL15 FHOD1 STUB1 ATG4D KLC2 GAMT FLOT2 TWF2 CD151 HAGH IKBKG ADAM15 IRF2BP1 CHPF PMPCA CHMP1A CYBA COMTD1 ELMO3 ARHGEF16 MSRB1
RILP TRMT2A PIEZO1 PCNX3 EHBP1L1 ABHD14B GPR137 TMEM259 PLPPR2 SLC35C1 SLC33A2 MAP3K11 ASL ATAD3A KLHL21 CPTP FAAP20 TRAF2 TRADD SURF6 DUS1L PARP10 MXD3 PTPMT1 FAM174C
HAGHL APEH RRP1 TAF6L STXBP2 PUSL1 ARFRP1 GMIP LHPP MGAT4B MAP3K10 GUK1 SIGIRR DNPH1 DEF8 ZNF787 PWWP2B DCAF15 N4BP3 H2AJ CCDC124 PRMT6 NCLN CLUH CEBPB
NTMT1 PAXX DDX41 DDX54 EPN1 AGAP3 FUOM VPS9D1 PPDPF DNAJC5 SIRT6 TNFRSF1A PRMT2IP SBF1 NHERF2 GRINA PGS1 MPG NOC2L MGAT1 DUS3L ABCB8 DBNDD1 ARHGEF10L LMNA
AKT1 ASB13 ORAI1 NADK REXO1 ZER1 DAPK3 BCKDK VPS18 MBD3 REEP6 RNF166 SPHK2 LMTK3 PAK4 TUFM PGAP6 PUS1 RMDN3 PIGS HDHD5 NME3 MAP4K2 FNDC10 RPL7AP6
TMEM161A RAB1B HSPBP1 SH2B2 CTD-2021A8.3 ACADS ANTKMT DPP9 ATP6AP1 TMUB1 GDPD5 CAMTA2 MRPL53 BOK THEM6 MED16 PPP6R2 LLGL2 UBE2M NOP53 ARHGDIA VWA1 PANK4 SDSL LRP5
VPS37C G6PD PRKCSH ZFTRAF1 TAF1C POLR2L RP11-122G18.7 PLEKHM2 BTBD2 BMP5 RABAC1 TMEM250 TGFB1 NICOL1 TCIRG1 ZC3H18 VEGFB CAMKK2 TYMP LPAR2 ARVCF TRAP1 IPO4 TOM1 ZNF710
